enoyl-[acyl-carrier-protein] reductase (NADPH) activity
Caenorhabditis elegans, Gene Ontology annotations

Catalysis of the reaction: a 2,3-saturated acyl-[ACP] + NADP+ = a (2E)-enoyl-[ACP] + H+ + NADPH.

Identifier: GO:0141148
Parent terms: is a enoyl-[acyl-carrier-protein] reductase [NAD(P)H] activity
Aspect: molecular function
Evidence codes: IEA electronic annotation; ISS sequence or structural similarity

Genes annotated directly (3):
- fasn-1 (Fatty acid synthase): enables, IEA
- mecr-1 (Enoyl-): enables, IEA; ISS
- mecr-2 (Enoyl-): enables, IEA; ISS
